GO term: regulation of miRNA metabolic process
Species: Bos taurus
Database: Gene Ontology annotations
Description: Any process that modulates the frequency, rate or extent of miRNA metabolic process.
Identifier: GO:2000628
Synonyms: regulation of microRNA metabolic process
Parent terms: is a regulation of RNA metabolic process
Regulates: regulates miRNA metabolic process
Child terms with annotated genes: regulation of miRNA transcription (43); regulation of miRNA catabolic process (5); negative regulation of miRNA metabolic process (16); positive regulation of miRNA metabolic process (39)
Aspect: biological process
Evidence codes: IEA electronic annotation

Genes annotated directly (2):
- RC3H1 (ring finger and CCCH-type domains 1): involved in, IEA
- RC3H2 (ring finger and CCCH-type domains 2): involved in, IEA

Further genes annotated to more specific terms (49):
APLN, AR, BMP4, EGFR, ESR1, ETS1, FOS, FOSL1, FOXO3, GATA2, GATA4, GNL3, HIF1A, HRAS, IL10, IL6, JUN, KLF4, MRTFB, MYB, MYC, MYOCD, NCOR1, NFATC3, NGFR,
NOTCH2, NOTCH3, NR3C1, PNPT1, PPARD, QKI, RELA, SMAD1, SMAD3, SMARCA4, SOX9, SREBF1, SREBF2, SRF, STAT3, TENT2, TERT, TGFB1, TWIST1, WT1, YY1, ZC3H12A, ZNF512B, ZSWIM8
